NCIH1573 LUNG
Homo sapiens, Enrichr library Cancer Cell Line Encyclopedia

Set type: genes highly expressed in a cancer cell line relative to other lines
Resource: https://portals.broadinstitute.org/ccle/home

Genes (128):
SEPTIN12 ABCC2 ADGRD1 ADGRF1 ADGRG7 ADGRV1 ALDH3A1 ALDH3B2 ANKRD31 ARHGAP27P1 ARMC7 CAMP CAPN14 CAPN8 CATSPERB CEACAM5 CFAP418 CLDN8 CLEC7A CNBD2 CPNE4 CPS1 CREG2 CT62 CT83
CYP11B1 CYP24A1 CYP4F11 DDX17 DELE1 DLGAP1-AS2 DMRT3 DNASE1 DRC12 DSCAM-AS1 DYNLRB2 EFCAB6 EGF ELOVL3 F5 FAM81B FLJ37201 GCLC GCNT3 GDF9 GNPTG GSEC GZF1 HORMAD1 HTR5A
IFT27 INS INSL4 INTS6 JAKMIP3 KCNK15 KCNV1 KIAA0319 KRT32 LANCL1 LANCL2 LGSN LINC00479 LMTK3 LOC100131347 LOC100505683 LOC100505989 LOC100506219 LOC100506286 LOC100506428 LOC100506559 LOC100506659 LOC100506926 LOC100507077 LOC100507564
LOC100652843 LOC144571 LOC158572 LOC728723 LOC730184 LRP1B LRRC23 MAB21L3 MAGEB2 MIR9-1HG MPPED1 MTERF4 MYLK-AS1 NAA11 NDE1 NLRP4 NMRAL2P NR0B1 NR2E3 NXT1 ODAD1 OR3A2 OR5K1 OSGIN1 PCDHAC1
PER2 PHF2P1 PLA2G10 POU2F3 PPP2R2C PRDM10-DT PRODH PRPF40B RAB26 RAP1GAP RBPJL RHOV SNED1 SPRN ST7-OT4 STN1 STX19 TLR6 TMEM187 TMPRSS13 UBQLN3 UNC93B1 UPK1B VPS11 VSIG1
XCL1 ZIC1 ZNF341
